Organism: Homo sapiens
Source: Gene Ontology annotations
Aspect: biological process
Evidence codes: IEA electronic annotation; ISS sequence or structural similarity

Genes annotated directly (4):
- GATA4 (GATA binding protein 4): involved in, ISS (part of response to ischemia); IEA
- RUNX1 (RUNX family transcription factor 1): involved in, ISS
- YAP1 (Yes1 associated transcriptional regulator): involved in, IEA
- ERBB4 (erb-b2 receptor tyrosine kinase 4): involved in, ISS; IEA

GO term: cardiac muscle tissue regeneration
The regrowth of cardiac muscle tissue to repair injured or damaged muscle fibers in the postnatal stage.
Identifier: GO:0061026
Parent terms: is a tissue regeneration
